GO term: cellular response to glucagon stimulus
Species: Sus scrofa
Database: Gene Ontology annotations
Description: Any process that results in a change in state or activity of a cell (in terms of movement, secretion, enzyme production, gene expression, etc.) as a result of a glucagon stimulus.
Identifier: GO:0071377
Parent terms: is a response to glucagon; is a cellular response to peptide hormone stimulus
Aspect: biological process
Evidence codes: IEA electronic annotation

Genes annotated directly: involved in, IEA (6):
- GCG (glucagon)
- GCGR (glucagon receptor)
- GLP1R (glucagon like peptide 1 receptor)
- GLP2R (glucagon like peptide 2 receptor)
- GNAS (GNAS complex locus)
- PRKAR1A (protein kinase cAMP-dependent type I regulatory subunit alpha)
